Organism: Homo sapiens
Source: Alliance of Genome Resources disease annotations
Evidence codes: IAGP association of genotype and phenotype

Associated genes (1):
- LSM7 (LSM7 homolog, U6 small nuclear RNA and mRNA degradation associated): implicated, IAGP

Disease: leukodystrophy and cerebellar atrophy
A leukodystrophy characterized by neurodevelopmental defects, leukodystrophy, and cerebellar atrophy that has material basis in homozygous or compound heterozygous mutation in the LSM7 gene on chromosome 19p13.
Identifier: DOID:0070800
Synonyms: LDCA
Parent terms: is a autosomal recessive disease; is a leukodystrophy; is a cerebellar disease; is a Neurodevelopmental Disorders
